Organism: Homo sapiens
Source: Enrichr library ProteomicsDB 2020
Set type: proteins with high abundance in a cell line or tissue by mass spectrometry
Resource: https://www.proteomicsdb.org/

Genes (170):
PPP1R9A, IPO4, PKN2, PKMYT1, DNLZ, PSMD5, KRT7, FIGNL1, CRABP2, EPHB3, LATS1, PIGQ, LAMA3, NRAS, ST3GAL1, RPS5, ASS1, FBXL6, TGM2, OASL, LAMC2, TTC21B, PTOV1, TBC1D22B, KRT6A,
KRT18, PYCR3, RASAL1, KRT4, POLI, FAAP100, SREBF2, TMEM132A, ARL6IP1, FCER1G, LMTK2, NDUFB1, TPCN1, TBX3, VTN, RARS1, TBC1D2, DHRS13, KIF23, SERPINF2, KARS1, EPB41L5, KRT16, ADSS1, AKR1B1,
DSC3, NDEL1, RAB25, PAK4, KIF5A, DEPDC7, SFRP1, ADCK5, CSPP1, TYW1, ZBTB2, TRERF1, GLRX3, MANSC1, EVI5, LSM5, SLC52A2, ZBTB44, EEF1D, CASP14, GAN, BCOR, LAMB3, SERPIND1, MAGOHB,
CYBRD1, PCNA, MED20, BARD1, HPRT1, MAPK1, ECHS1, PROM2, DENND1A, SYTL2, PIEZO1, LYST, KDM6A, SULF2, PRDX6, PSMF1, TPD52L1, SNRPF, AHDC1, TRIM59, TRIM29, TNRC18, PLXNA2, LSM4, MGST1,
REST, LRRC8E, CYC1, TATDN1, MAL2, SACK1H, GDPD3, GCSH, PHF12, SERPINA7, WWOX, ADI1, CLIC3, THEM6, PLEC, TMOD2, TIMP3, ESRP1, NSMCE2, TFAP2C, ADAT1, PTGIS, CBFA2T2, ATP1A1, SPTBN2,
TACSTD2, ZNRF1, ELOF1, KRT13, USP40, PARP16, TMEM40, ATAD2B, S100A14, FBP2, GFUS, SQSTM1, KRT14, STAP2, EPB41L1, RPS29, AMZ2, LARP6, LXN, AMMECR1, NOS1AP, BOD1, SENP6, SNX14, KRT15,
LCN2, MPP2, TSPAN13, BANF1, AKTIP, KRT5, FBP1, RIC1, ZFTRAF1, CASZ1, EPC1, STARD13, TNRC6C, ATG7, PHF21A, C2orf76, RPS12, GTF2IRD1, ITGB8, ALG12

Gene set: Breast HCC-1937 BTO:0003323 HCC1937 R3-1
